GO term: thiazole biosynthetic process
Species: Pseudomonas aeruginosa PAO1
Database: Gene Ontology annotations
Description: The chemical reactions and pathways resulting in the formation of a thiazole, a five-membered heterocyclic ring structure containing a sulfur in the 1-position and a nitrogen in the 3-position.
Identifier: GO:0052837
Synonyms: thiazole anabolism; thiazole biosynthesis; thiazole formation; thiazole synthesis
Parent terms: is a sulfur compound biosynthetic process; is a thiazole metabolic process
Aspect: biological process
Evidence codes: IBA biological aspect of ancestor; IDA direct assay; IEA electronic annotation

Genes annotated directly (2):
- thiI (thiamine biosynthesis protein ThiI): involved in, IDA PMID:9209060; IEA; IBA
- PA0380 (sulfur carrier protein ThiS): involved in, IBA
